DisGeNET Gene-Disease Associations
Organism: Homo sapiens
Source: Harmonizome
Gene-disease associations sourced from curated repositories, GWAS catalogues, animal models and the scientific literature

## Kabuki Syndrome
Kabuki syndrome (KS) is a multiple congenital anomaly syndrome characterized by typical facial features, skeletal anomalies, mild to moderate intellectual disability and postnatal growth deficiency. (Orphanet Rare Disease Ontology, Orphanet_2322)
Genes: KDM6A

## Inherited Disorder Of Bilirubin Metabolism
Genes: UGT1A1

## Alpha-Mannosidosis
A lysosomal storage disease that has_material_basis_in deficiency of the alpha-D-manosidase enzyme resulting in the impairment of cell function from a build up of complex sugars derived from glycoproteins in the lysosome. (Human Disease Ontology, DOID_3413)
Genes: MAN2B1, MAN2C1

## 3-Methylcrotonyl Coa Carboxylase 2 Deficiency
Genes: MCCC2

## Advanced Gastric Neuroendocrine Carcinoma
Genes: CSF3

## Torticollis
Genes: TOR1A

## Head--Tumors
Genes: NECTIN1, SMN1, SMN2

## Hypocalcemia
An abnormally decreased calcium concentration in the blood. (Human Phenotype Ontology, HP_0002901)
Genes: AMELX, BGLAP, CASR, GNA11, PTH

## Senile Systemic Amyloidosis (Ssa)
Genes: FANCC, FAP, TTR

## Steatocystoma Multiplex
Multiple, localized or widespread, asymptomatic or inflammatory dermal cysts involving the pilosebaceous units. Lesions can appear anywhere on the body, but steatocystoma multiplex is more commonly involved with those areas of the skin with a high density of developed pilosebaceous units (e.g., the axilla, groin, neck, and proximal extremities). (Human Phenotype Ontology, HP_0012035)
Genes: APOB, KRT17, KRT6B

## Anterior Pituitary Hormone Deficiency
Genes: PROP1, VCAM1

## Familial Mastocytosis
Genes: KIT

## Peripheral Ossifying Fibroma
Genes: SP7

## Thiamine Responsive Megaloblastic Anemia Syndrome
Genes: INS, SLC19A2, TKT

## Cellular Fibroma
Genes: FOXL2, MIB1, MKI67, USP6

## Pacemaker Ddd
Genes: ACE

## Acute Renal Failure Due To Ischemia
Genes: MIOX, TOR2A

## Monogenic Autoinflammatory Syndrome
Genes: IL1A, IL1B

## Hormone-Dependent Prostate Cancer
Genes: AR, ATM, ESR2, HSD17B1, HSD17B3, NR1I2

## Otitis Externa
An external ear disease that involves inflammation of the outer ear and ear canal. It can be caused by active bacterial or fungal infection. (Human Disease Ontology, DOID_9463)
Genes: ADAM17, SLC9A6, SMUG1

## Giant Cell Myocarditis
Genes: MAPK14, NPPB

## Stress Induced Hyperglycaemia
Genes: ADRA2A, CORO7, TCF21

## Flexural Atopic Dermatitis
Genes: FLG

## D - Transposition Of The Great Vessels
Genes: MEF2C

## Pitt-Rogers-Danks Syndrome
Genes: CPLX1, CTBP1, FGFRL1, LETM1, MSX1, NSD2

## Mediastinal Seminoma
Genes: POU5F1

## Renal Cortical Atrophy
Atrophy of the cortex of the kidney. (Human Phenotype Ontology, HP_0002048)
Genes: MUC1

## Trichothiodystrophy
Genes: ERCC3, GTF2E2, GTF2H5, RNF113A

## Lenticulostriate Vasculopathy
Genes: IFIH1

## Isolated Blepharospasm
Genes: OPN4, THAP1

